# CDX2 (caudal type homeobox 2) (part 2 of 3)

Organism: Homo sapiens
Source: UniBind robust binding sites
Method: ChIP-seq peaks with a well-placed motif match, within 1000 bases of a transcription start site; from most of the collection's experiments

Genes with a site, most supported first, continued:
KRR1, ENSG00000258077, ENSG00000257839, AC130415.1, ENSG00000257564, AC068993.2, ENSG00000258044, SNRPGP20, LINC01490, MIR617, MIR4699, PPFIA2-AS1, PPFIA2-AS2, METTL25, CCDC59, AC089998.1, RNU6-977P, ENSG00000288941, AC093025.1, LOC102724680, ENSG00000258815, MGAT4C, ENSG00000289369, AC010196.1, ENSG00000257912,
RNA5SP364, LOC105369885, AC010201.2, AC010201.1, ENSG00000139323, POC1B-GALNT4, RNU6-148P, LINC02392, AC084365.1, ENSG00000286021, ENSG00000288102, DCN, LINC02404, LINC01619, MRPL42, CRADD-AS1, MIR5700, LOC100287148, ENSG00000289437, ENSG00000289476, HAL, ENSG00000257878, NEDD1, RMST, MIR135A2,
ENSG00000277081, ENSG00000279798, LINC02453, ANKS1B, ACTR6, SCYL2, DEPDC4, RNU6-768P, RNU6-1068P, ENSG00000257514, CHPT1, AC010205.1, RNY1P16, DRAM1-AS1, ENSG00000257254, AC084364.3, AC025265.2, AC025265.3, UQCC6, AC089985.1, APPL2, ENSG00000257773, TMEM263, CRY1, AC078929.1,
RNA5SP371, ENSG00000257951, SART3, CORO1C, PPP1CC, LOC124903094, MAPKAPK5, MAPKAPK5-AS1, ENSG00000292259, ENSG00000257624, MIR3657, RPL6, AC026765.2, ENSG00000241656, ENSG00000257683, MED13L, LINC00173, RPLP0, PXN-AS1, AC004263.1, RNU4-2, SIRT4, COQ5, HNF1A-AS1, C12orf43,
ENSG00000286586, LINC01089, PSMD9, ENSG00000256950, AC069503.4, LINC02985, ZCCHC8, AC127002.2, DENR, ENSG00000280138, SBNO1, MIR8072, ENSG00000279087, TMEM132B, ENSG00000280415, AC005252.4, LOC100421201, ENSG00000249345, ENSG00000288523, ENSG00000256643, MIR3612, ENSG00000279500, LINC02418, AC055717.2, FZD10,
FZD10-AS1, GOLGA3, LINC00540, LINC00362, RNU6-58P, ENSG00000277040, ENSG00000279550, NUP58, AL590787.1, ENSG00000218198, RNY1P1, MTIF3, ENSG00000247381, ENSG00000235115, ENSG00000279499, LINC00427, USPL1, TEX26-AS1, LINC01066, ENSG00000290234, RXFP2, FRY, N4BP2L1, N4BP2L2, RNY1P4,
AL138820.1, STARD13, AL138999.1, SCAND3P1, NBEA, SPART, ALG5, EXOSC8, NHLRC3, ENSG00000230710, RN7SKP2, ELF1, NAA16, RNU6-57P, ENSG00000283554, NRAD1, ENSG00000226519, ENSG00000289852, ENSG00000280357, GTF2F2, COG3, ZC3H13, CPB2-AS1, CPB2, LCP1,
LINC01198, AL392048.1, LPAR6, LINC00462, KPNA3, AL136301.1, ENSG00000273612, ENSG00000277752, ENSG00000176124, ENSG00000276089, GUCY1B2, SERPINE3, RPS4XP16, INTS6-AS1, NEK3, RNY4P24, SUGT1, SUGT1-DT, MIR759, OLFM4, ENSG00000225510, AL450423.1, LINC00558, AL442636.1, ENSG00000275071,
ENSG00000289475, LINC02338, ENSG00000276208, CTAGE16P, RNY4P29, TARDBPP2, ENSG00000270856, LINC00358, LINC00459, PCDH9-AS1, AL160254.1, AL512452.1, ENSG00000229910, LINC00383, RPS10P21, LOC124900344, BORA, MZT1, RNU6-79P, LINC00393, ENSG00000228295, AL159972.1, AL139230.1, COMMD6, MYCBP2-AS1,
SCEL, RN7SL810P, ENSG00000229249, RNA5SP33, NDFIP2, NDFIP2-AS1, LINC00382, AL158064.1, AL355481.1, MTND4P1, MTND5P3, ENSG00000288038, ENSG00000226370, AL356413.1, SLITRK6, MOB1AP1, SLITRK5, MIR4500HG, AL355677.1, ENSG00000236176, ENSG00000235879, LINC00379, ENSG00000236240, GPC5-AS1, AL354811.2,
GPC6, AL354811.1, DZIP1, DNAJC3, DNAJC3-DT, MTND6P18, MTCYBP3, RN7SL164P, IPO5, ENSG00000275919, GGACT, NALCN, ENSG00000229975, MIR4705, TPP2, TEX30, BIVM, POGLUT2, BIVM-ERCC5, SLC10A2, AL359745.1, ENSG00000252550, ENSG00000174408, AL354741.1, SNORD31B,
AL445649.1, MYO16, ING1, ENSG00000229152, ENSG00000290808, ARHGEF7, F10-AS2, MIR548AR, AL160396.2, ENSG00000226158, ENSG00000229723, TTC5, PARP2, AL355075.4, RPPH1, PIP4P1, PNP, RNASE11, RNASE11-AS1, RNASE12, ENSG00000259060, EDDM3A, TMEM253, ZNF219, LINC00641,
SUPT16H, LOC107984643, SNORD8, TOX4, RAB2B, ENSG00000273586, TRAV11, TRAV13-2, ENSG00000289495, TRAV40, TRAJ7, TRAJ5, TRAJ4, TRAJ3, PRMT5, PRMT5-DT, AJUBA, BCL2L2, BCL2L2-PABPN1, ENSG00000258887, EMC9, CIDEB, LTB4R2, CTSG, STXBP6,
LINC02293, AL110292.1, RPS27AP4, LINC00645, ENSG00000257126, AL135878.1, LINC03199, ENSG00000258107, G2E3, AL163973.3, RNU6-455P, ENSG00000258474, RN7SL660P, AL161851.1, SPTSSA, EAPP, BAZ1A, SEPTIN7P1, LOC124900348, RALGAPA1, ENSG00000289098, AL162511.1, RNU7-93P, SLC25A21, SLC25A21-AS1,
AL121790.2, ENSG00000289903, FOXA1, TTC6, RNU6-1277P, PNN, AL442163.1, AL161752.1, ENSG00000258487, LOC105370473, LOC124903416, SNORD127, FKBP3, FANCM, ENSG00000257900, RNU6-297P, LOC100422641, RPS29, RN7SL1, LRR1, RNU6ATAC30P, ENSG00000214900, LOC124903423, AL358334.4, PSMC6,
AL163953.1, AL365295.1, LINC02331, BMP4, GCH1, ENSG00000289523, LGALS3, KTN1-AS1, KTN1, PELI2, AL138995.1, AL355073.2, LINC02284, ENSG00000259039, AL049838.1, AL132989.1, RNU6-341P, ARID4A, PSMA3-AS1, DAAM1, ENSG00000258563, PPM1A, SIX1, ENSG00000258445, RNU6-398P,
PRKCH, PRKCH-AS1, SNAPC1, ENSG00000279633, WDR89, LOC105370532, SYNE2, PPP1R36, MIR4708, ENSG00000258796, AL049835.1, EIF2S1, VTI1B, RN7SL706P, ENSG00000258565, ACTN1, EXD2, LOC124900353, COX16, AC004825.2, RN7SL683P, RGS6, DPF3, RBM25, ENSG00000258653,
ENSG00000258740, ENSG00000283519, ENSG00000259687, ENSG00000289918, BATF, AF107885.2, IFT43, ENSG00000259164, VIPAS39, SPTLC2, CEP128, ENSG00000258915, ENSG00000271656, RPL17P3, ENSG00000284959, AL136040.2, SNORA79, ENSG00000258718, AL359238.1, MTND4P33, ENSG00000258923, LINC02328, AL161753.1, LINC02309, AL359237.1,
AL157955.1, ENSG00000258538, PTPN21, RNU4-92P, AL121768.1, PSMC1, RPL21P11, CCDC88C, PPP4R3A, GOLGA5, BTBD7, UNC79, AL049839.3, ENSG00000240914, AL390254.1, BDKRB1, PAPOLA, ENSG00000260806, LINC02325, LINC01550, RPL3P4, ENSG00000234648, YY1, MIR6764, LINC00523,
LOC124903421, ENSG00000259023, CINP, TECPR2, EIF5, ENSG00000259775, ENSG00000291313, ENSG00000279140, ENSG00000277867, ENSG00000283273, NIPA1, AC087490.1, ENSG00000259905, ENSG00000224078, SNORD115-48, AC021979.1, APBA2, ENSG00000259720, ENSG00000259358, LOC124900367, ENSG00000231409, AC021231.1, ANP32AP1, HNRNPA1P45, MIR4510,
LOC105370769, ENSG00000261635, CSNK1A1P1, ENSG00000288808, AC078909.2, LINC01852, ENSG00000259380, AC113146.1, GPR176, SRP14, SRP14-DT, PHGR1, IVD, KNL1, ENSG00000283133, RPAP1, MAPKBP1, VPS39, ENSG00000261002, TMEM87A, GANC, SNAP23, UBR1, ENSG00000262560, FRMD5,
SPG11, RNU6-1108P, RNU6-1332P, SHF, AC051619.7, AC051619.8, AC068722.2, RN7SKP101, SEMA6D-AS2, ENSG00000259700, SHC4, RN7SL307P, FGF7, RNA5SP395, RPL32P30, AC073964.1, SCG3, RNU6-90P, ENSG00000289025, RPS13P8, LOC107983981, WDR72, UNC13C, AC011912.1, TCF12,
HNRNPA3P11, ENSG00000261265, AC090651.1, ALDH1A2, ENSG00000259285, AC025918.1, ENSG00000288745, AC092757.3, AC092757.2, MYO1E, ENSG00000259238, ANXA2, RORA-AS2, ENSG00000259466, ENSG00000291020, AC126323.5, TLN2-AS2, TPM1, ENSG00000259498, CA12, USP3, LOC124900364, ENSG00000248415, AC100830.2, AC100830.3,
PIF1, UBAP1L, RNU5A-1, RNU5B-1, DPP8, SLC24A1, INTS14, DENND4A, DIS3L, MAP2K1, ZWILCH, RPL4, C15orf61, IQCH-AS1, MAP2K5-DT, AC027088.5, GLCE, THAP10, NR2E3, PKM, AC079322.1, NEO1, AC090826.2, ENSG00000288901, IMP3,
AC105020.6, ENSG00000261232, SCAPER, HMG20A, PEAK1, DNAJA4, ENSG00000259322, SKIC8, AC090607.5, MORF4L1, MIR184, AC103858.2, ENSG00000237550, UBE2Q2P2, AC103876.1, RNU6-401P, ENSG00000176700, ENSG00000291159, AC012291.2, ENSG00000259608, ENSG00000259734, ABHD2, AC013565.3, RNU7-195P, POLG,
POLG-DT, IQGAP1, CRAT37, ENSG00000258540, ENSG00000289200, CHD2, MIR3175, ENSG00000289017, ENSG00000258627, ENSG00000258754, ENSG00000258785, AC009432.1, NOP35P1, ENSG00000280048, AC012409.1, AC012409.4, NR2F2-AS1, NR2F2, LOC105371006, ENSG00000259266, ENSG00000259424, MIR4714, AC022819.1, LRRC28, LINS1,
ASB7, LRRK1, ALDH1A3-AS1, SNRPA1, SNRPA1-DT, AC090164.3, MPG, MRPL28, UQCC4, PERCC1, NOXO1, PGP, E4F1, AMDHD2, ENSG00000215154, LOC652276, LOC101929566, LOC100128770, LINC00921, ENSG00000290183, NAA60, ZNF597, NUDT16L1, RNU7-99P, RNU6-457P,
MTND6P33, MTCYBP33, MTCO3P24, MTATP6P24, CLEC16A, AC007216.2, ENSG00000279620, ARL6IP1, ENSG00000260342, SMG1, ENSG00000260430, TMC5, VPS35L, GPRC5B, ANKS4B, LOC105371123, ABCA15P, ENSG00000283421, MOSMO, PALB2, DCTN5, RNU7-24P, RBBP6, ENSG00000289171, LCMT1,
LCMT1-AS1, AC109449.1, AC016597.2, SH2B1, AC133550.3, ENSG00000238045, SEZ6L2, ASPHD1, TBC1D10B, DCTPP1, ZNF768, ENSG00000278922, ZNF764, ZNF688, PRR14, PHKG2, FBXL19, FBXL19-AS1, STX4, AC135050.6, AC026471.4, ENSG00000214581, ENSG00000287163, ENSG00000261369, PHKB,
ITFG1, ENSG00000260450, ABCC11, ENSG00000240793, SIAH1, AC044798.1, SYNAGE, ENSG00000205414, NOD2, ENSG00000261047, ENSG00000279427, ENSG00000279589, ENSG00000287909, AC007343.1, MMP2, CES5A, AC007495.1, GNAO1-DT, HERPUD1, SETD6, ENSG00000289004, SNORA46, SNORA50A, CNOT1, DUXAP11,
RPS27AP16, AC092125.1, AC009110.1, ENSG00000260668, AC010542.2, RN7SL543P, PLEKHG4, AC027682.4, TSNAXIP1, RANBP10, RNU4-30P, RNA5SP429, RNU7-42P, NIP7, COG8, CYB5B, AC026464.2, RNU6-23P, RPS27P26, ENSG00000260156, RNU6-208P, SNORD71, AP1G1, ATXN1L, ZNF821,
AC009127.1, ZFHX3, PSMD7-DT, GLG1, CFDP1, AC009163.7, ENSG00000259992, CPHXL, RN7SKP233, MAF, ENSG00000279378, ENSG00000260706, LINC01227, GCSH, ENSG00000260643, ENSG00000284512, AC092142.2, HSD17B2, ENSG00000261410, ENSG00000261471, GSE1, LINC00917, ENSG00000279142, AC126696.1, AC010538.1,
CDK10, LINC02166, PRDM7, VPS53, DPH1, ENSG00000279432, CAMKK1, ENSG00000263312, PSMB6, RN7SL784P, RNF167, SLC25A11, NUP88, RPAIN, ENSG00000215067, EIF5A, CD68, MPDU1, MPDU1-AS1, CYB5D1, NAA38, CHD3, AC129492.2, ALOXE3, MIR4521,
BORCS6, RPL26, ENSG00000263809, ENSG00000288750, AC005323.1, TMEM238L, RNU11-2P, ELAC2, ENSG00000230647, LOC101928475, CDRT7, CDRT8, PMP22, AC005703.4, CDRT4, PIGL, ENSG00000265401, ENSG00000265853, AC055811.1, AC055811.3, ENSG00000262074, MTND1P14, MTND2P12, NMTRQ-TTG12-1, ENSG00000271900,
MTCO1P39, ALDH3A1, ENSG00000233098, WSB1, MIR4522, ENSG00000263368, VTN, SPAG5, ENSG00000227543, ANKRD13B, AC104564.4, ENSG00000263370, EFCAB5, AC104984.1, ENSG00000290928, ENSG00000265743, ENSG00000265798, AC007923.4, ENSG00000277511, RHOT1, LNCMB1, C17orf75, ENSG00000263749, ENSG00000264458, MYO1D,
MYO1D-DT, AC004147.3, ENSG00000267321, ENSG00000275613, AC243654.3, PIP4K2B, RPL23, SNORA21, ENSG00000244086, LASP1NB, RPL19, ENSG00000265460, CDC6, LOC105371773, KRT222, ENSG00000264058, KRT12, KRT39, KRTAP3-1, KRTAP1-3, KRTAP2-3, ENSG00000248807, KRT36, AC099811.1, STAT3,
PLEKHH3, WNK4, RPL27, NBR1, ENSG00000267002, ENSG00000267340, ENSG00000279602, LINC00910, RNU6-406P, MIR2117HG, MIR2117, LINC02210, ENSG00000262879, ENSG00000263798, NFE2L1, NFE2L1-DT, ENSG00000263787, AC036222.2, LOC124904151, HOXB-AS3, HOXB6, HOXB8, AC005921.2, ANKRD40, AC005920.1,
AC005920.3, ENSG00000262384, AC034268.2, RN7SKP14, AC007485.1, STXBP4, LOC101927389, TMEM100, MRPS23, ENSG00000264914, RNF43, ENSG00000285897, LOC124904154, ENSG00000290039, RNU2-58P, ENSG00000265415, DHX40, CLTC, AC091271.1, RPL32P32, AC018628.2, AC008026.3, MARCHF10, ENSG00000270324, TANC2,
AC006270.1, AC015923.1, ENSG00000271749, AC005828.4, RNU6-288P, TACO1, STRADA, SNORD104, SNHG25, SNORA50C, ENSG00000281311, DDX5, CEP95, GNA13, LINC02563, RN7SL735P, AC006947.1, LOC101928045, NOL11, AC005332.3, ENSG00000267352, ABCA8, ABCA9, MAP2K6, LINC02097,
AC097641.2, RPL38, RNA5SP448, RAB37, NT5C, ENSG00000279035, MYO15B, SAP30BP-AS1, MIR4738, UBALD2, ST6GALNAC1, CYTH1, AC100791.2, TEPSIN, NDUFAF8, NPLOC4, AC139530.1, ENSG00000262660, MRPL12, ENSG00000263585, AC132872.1, LINC01970, ZNF750, YES1, AP000894.4,
LOC105371956, SMCHD1, CBX3P2, RNU7-25P, MYL12B, MYL12-AS1, ENSG00000177337, DLGAP1, ENSG00000266153, MIR3976, LOC121725015, RPL6P27, AP005210.1, LOC124904242, PTPRM, MTCL1, NDUFV2, ENSG00000265257, ENSG00000288939, AP001033.2, TWSG1, AP001033.3, AP005432.1, AP001381.1, ENSG00000267165,
PSMG2, SPIRE1, CEP76, CEP192, ENSG00000266969, ENSG00000279962, MC5R, MC2R, RNU6-316P, GREB1L, AC106037.3, GATA6, ENSG00000289624, RIOK3, LAMA3, TTC39C-AS1, RNU6-435P, LINC01915, TAF4B, LOC100419894, AC007996.1, ENSG00000266549, CDH2-AS1, CDH2, AC090365.1,
AC117569.1, MIR302F, ENSG00000265888, DSC1, DSG1, TTR, DSG2-AS1, LOC390846, RNF125, ENSG00000263917, MEP1B, DTNA, ENSG00000289867, AC015967.1, ZNF397, ZSCAN30, ZNF24, INO80C, ENSG00000267140, ENSG00000289891, GALNT1, RMP24, ENSG00000278986, MIR924, LINC01477,
ENSG00000279034, PIK3C3, LINC00907, LOC124904351, RNA5SP455, AC110014.1, ENSG00000267337, ENSG00000279319, ENSG00000266988, ENSG00000280212, HDHD2, RNA5SP456, SMAD7, AC016866.2, SRP72P1, ADAD1P2, LINC01630, TCF4, AC027584.1, AC009271.2, ENSG00000267146, ATP8B1-AS1, AC027097.2, LINC03110, RNU6-219P,
AC113137.1, PIGN, PHLPP1, RNU6-142P, KDSR, KDSR-DT, AC023394.2, MIR5011, ENSG00000265936, AC040896.1, AC096708.3, ENSG00000279221, SOCS6, ENSG00000266304, ENSG00000278971, AC091646.1, LOC105372188, ENSG00000265352, RNA5SP460, ENSG00000278902, AC009704.3, ENSG00000264116, ENSG00000266256, TXNL4A, TPGS1,
ENSG00000266933, TMEM259, RNU6-2, FAM174C, AC005256.1, REXO1, ENSG00000279452, ENSG00000288906, MFSD12, AC005786.2, TJP3, MRPL54, ENSG00000290068, KDM4B, NDUFA11, VMAC, ENSG00000267314, ENSG00000267740, RFX2, KHSRP, RPL7P50, MAP2K7, AC010336.1, ENSG00000167774, RPS28,
NDUFA7, RAB11B, MIR4999, RAB11B-AS1, ZNF317, AC008759.3, RDH8, PPAN, PPAN-P2RY11, KEAP1, ILF3, ILF3-DT, TMED1, C19orf38, LDLR, PRKCSH, ODAD3, ENSG00000257355, ZNF878, PKN1, CLEC4OP, ENSG00000288618, TPM4, RAB8A, KLF2-DT,
SIN3B, DDA1, ENSG00000273654, PIK3R2, ENSG00000268173, ENSG00000269145, IQCN, JUND, GDF15, MIR3189, ELL, AC092067.1, BNIP3P17, ENSG00000280079, BNIP3P19, ENSG00000271598, ENSG00000269107, ENSG00000283201, AC092329.4, LINC01224, AC005381.1, UQCRFS1, UQCRFS1-DT, AC007786.2, CEP89,
FAAP24, LIN37, WDR62, THAP8, ZNF146, ZNF565, ZFP14, ENSG00000266973, ZNF566, ZNF566-AS1, C19orf33, AC104534.1, PAF1, MED29, DLL3, ENSG00000275395, PLD3, C19orf47, RAB4B, ENSG00000171570, HNRNPUL1, CCDC97, LOC105372401, B3GNT8, RPS19,
DEDD2, ZNF526, LIPE, ENSG00000213904, ZNF575, KCNN4, ZNF227, ZNF235, APOC1P1, ZNF296, ERCC2, FOSB, OPA3, IGFL4, ENSG00000268053, HIF3A, SLC1A5, ZC3H4, SAE1, MIR3190, MIR3191, SELENOW, ENSG00000280353, SYNGR4, TMEM143,
FUT2, GYS1, RUVBL2, PIH1D1, C19orf48P, KLK11, AC011473.3, CTU1, ZNF577, ZNF649-AS1, ZNF614, AC010327.5, AC010327.7, KMT5C, AC020922.4, RPL28, TPRG1LP1, ZNF552, ENSG00000268750, ZNF587B, SLC27A5, AC012313.9, AC079779.1, EIPR1, ADI1,
LOC124907725, AC017076.1, AC007463.2, CPSF3, RRM2, ENSG00000270488, RNU6-1081P, GREB1, MIR4429, MIR3681HG, ENSG00000290030, AC096559.1, AC009486.1, NBAS, AC010145.1, GACAT3, RNU6-1215P, TTC32, ENSG00000271991, ENSG00000223734, APOB, AC010872.2, TDRD15, ENSG00000271629, ENSG00000235497,
RPS13P4, WDCP, LINC01381, SELENOI, GTF3C2, GTF3C2-AS2, FOSL2, AC104695.4, PLB1, CLIP4, LCLAT1, XDH, DPY30, ENSG00000288937, RNU6-647P, ENSG00000286415, LINC01318, AC007378.1, ENSG00000279519, RNU6-577P, GPATCH11, SULT6B1, CEBPZOS, LINC03063, ENSG00000235848,
RPL7P12, HNRNPLL, ARHGEF33, SOS1, AC007684.2, MAP4K3, MAP4K3-DT, HNRNPA1P57, COX7A2L, RN7SL531P, AC009236.1, FBXO11, AC009975.2, AC009971.1, ENSG00000236538, ENSG00000225842, MIR4431, ENSG00000232668, GPR75, SPTBN1, ENSG00000289627, ENSG00000289606, ENSG00000226702, AC010733.2, ENSG00000274769,
ENSG00000230595, RPS20P9, UGP2, ENSG00000289943, AC012368.1, ENSG00000226756, ENSG00000288986, RPL11P1, LINC02576, ENSG00000172974, ACTR2, ENSG00000226819, MEIS1-AS2, ENSG00000230525, LINC02831, PPIAP64, LINC01888, BMP10, C2orf42, TIA1, PAIP2B, RNU6-105P, ENSG00000289463, RNU2-39P, ALMS1-IT1,
ENSG00000204872, DGUOK-AS1, MOB1A, MTHFD2, PCGF1, M1AP, LOC102724497, EVA1A-AS, AC005034.6, AC068616.1, RNA5SP98, LINC01851, AC008067.1, ENSG00000233444, RPL37P10, ENSG00000228225, VAMP5, POLR1A, PTCD3, KDM3A, CHMP3-AS1, ENSG00000233673, RGPD2, MTATP8P2, RNU2-63P,
LOC105374852, RNU6-1168P, ENSG00000224291, SPMIP9, NEURL3, LOC105373496, KANSL3, COX5B, RNU7-96P, AC092675.1, MGAT4A, TXNDC9, RPS6P3, IL1R1, AC007278.1, SLC67A2, TMEM182, ENSG00000236141, ENSG00000273515, ENSG00000256637, LINC01102, ENSG00000279904, FHL2, AC009505.1, SULT1C3,
GMCL1P2, MIR4266, MALL, AC017002.6, IL1A, LINC01191, AC010982.2, MTCYBP39, MTND1P28, MTND2P21, MTCO1P43, ENSG00000226856, MTCO3P43, MTATP6P26, MTND5P28, MTND4P26, AC012363.1, RNU4ATAC, ENSG00000265451, AC073409.2, MYO7B, ENSG00000286873, ENSG00000284619, ENSG00000290591, ENSG00000291278,
FAR2P1, MTCO2P7, MTATP6P7, MTND4P27, MTCO3P7, MTND3P15, MTND4LP15, MTND5P29, MTCYBP8, MTND6P8, ENSG00000224352, VMA22, IMP4, PLEKHB2, FAR2P4, MTND6P10, MTCYBP10, MTND5P23, MTND4P21, MTCO3P18, MTND3P18, ENSG00000284003, MTATP6P4, MTND2P18, MTCO1P18,
MTND1P26, GRAMD4P8, ENSG00000227745, RNU6-579P, RN7SKP154, NCKAP5, RNA5SP104, MAP3K19, RAB3GAP1, R3HDM1, ZRANB3, MIR128-1, DARS1, AC092620.1, LOC105373643, MTND1P27, ENSG00000231567, RNU6-904P, LRP1B, AC078882.1, ENSG00000228134, ARHGAP15, MTCYBP11, MTND6P11, MTND5P24,
MTND4P22, MTND4LP12, MTCO2P5, LOC124906080, AC079793.1, AC092652.3, ENSG00000231758, AC079584.1, QTMAN, AC096666.1, LINC01911, ENSG00000229143, AC009480.1, ENSG00000224007, EPC2, ENSG00000226340, LYPD6B, ENSG00000286335, RPL17P13, MMADHC-DT, MMADHC, LOC105373682, RND3, AC104777.2, AC023469.2,
RIF1, ATP5PBP4, AC011901.1, LOC124900522, AC012501.2, GALNT13, KCNJ3, MTCYBP9, MTND6P9, AC096589.1, GALNT5, ERMN, ACVR1C, ACVR1, AC005042.2, LOC100131736, ENSG00000224467, LINC01806, TBR1, LOC124906148, ENSG00000230918, DPP4, AC008063.2, SNORA70F, ENSG00000224331,
SLC38A11, AC019197.1, SCN1A, ENSG00000236107, SCN7A, B3GALT1-AS1, CERS6, CERS6-AS1, DHRS9, FASTKD1, ENSG00000227176, TLK1, ENSG00000228507, AC104088.3, ITGA6, AC078883.2, ENSG00000225205, LINC01960, OLA1, LINC01305, CIRSR, SCRN3, ENSG00000237380, LINC01116, LINC01117,
AC092162.2, RNA5SP112, MIR3128, IFT70A, ENSG00000237298, CCDC141, ZNF385B, MIR4437, ENSG00000289389, AC093639.1, RPL23AP33, AC097500.1, ENSG00000227227, WDR75, ENSG00000288866, ASNSD1, ASDURF, ENSG00000286165, MFSD6, AC006460.1, NABP1, ENSG00000288900, ENSG00000274845, PCGEM1, LINC01821,
LOC124906142, AC104823.1, SLC39A10, HECW2-AS1, SATB2, SGO2, BZW1, BZW1-AS1, CLK1, CFLAR-AS1, MTND5P25, MTND4P23, MTND4LP13, MTATP6P16, MTCO2P16, MTND3P16, MTCO3P16, MTND4LP16, MTND4P29, AC079354.3, SNORD11B, BMPR2, MTCO1P17, MTCO2P17, MTATP6P17,
MTCO3P17, ICA1L, CARF, WDR12, AC010731.2, AC007879.1, AC007879.5, MIR1302-4, CREB1, MIR4775, AC007038.2, KANSL1L, LANCL1, CPS1-IT1, LOC100420775, MTND2P23, MTCO1P46, MIR548F2, SNORA70I, RPL10P6, AC072062.1, ABCA12, LOC102724849, MREG, XRCC5,
AC098820.3, LOC105373876, AC007557.3, DIRC3, TMBIM1, RNF25, STK36, TUBA4A, TUBA4B, DNAJB2, DNPEP, DNPEP-AS1, GMPPA, AC053503.5, ENSG00000232089, AC011233.2, FARSB, MRPL44, AC073641.1, CUL3, AC010735.1, COL4A4, MFF-DT, RPL7L1P10, LINC01807,
FBXO36, SLC16A14, RNU1-93P, DIS3L2, RNU6-107P, DGKD, AC013726.1, ENSG00000242366, UGT1A5, UGT1A1, TRPM8, ENSG00000279218, ENSG00000280744, GBX2, LRRFIP1, ENSG00000202099, AC145625.1, ANKMY1, ENSG00000220804, ENSG00000289955, CDC25B, CENPB, LINC01730, RPL7AP12, ENSG00000252096,
CHGB, FERMT1, AL096799.1, LINC01428, MIR8062, HAO1, AL050403.2, ENSG00000125899, AL158042.1, ENSG00000230990, AL136460.1, LINC01722, RNU6-1159P, RNU6-115P, PPIAP17, OTOR, AL121892.1, BFSP1, RIN2, AL049648.1, CFAP61, AL121759.2, XRN2, AL117332.1, LOC284788,
ENSG00000230492, AL121772.2, AL031673.1, MIR3193, BCL2L1-AS1, TM9SF4, MIR1825, AL121583.1, CDK5RAP1, ENSG00000288878, MIR644A, PROCR, ROMO1, NFS1, RBM39, ENSG00000289872, RPS27AP3, MROH8, RPN2, AL034422.1, GTSF1L, RN7SL443P, HNF4A-AS1, PI3, SPINT4,
RNU6ATAC38P, ACOT8, ZSWIM3, ENSG00000283757, ENSG00000237423, UBE2V1, ENSG00000231715, SALL4, ENSG00000232465, AL391097.2, RNU7-14P, MIR4756, BCAS1, AL133335.2, AL109829.1, PCK1, APCDD1L-DT, PPP1R3D, FAM217B, CDH26, LOC105372710, SLC17A9, DNAJC5, RNU1-134P, LIPI,
SAMSN1, RNU6-426P, MIR99AHG, AP000962.3, MIR99A, MIRLET7C, MIR125B2, ENSG00000244676, CHODL, TMPRSS15, AF240627.1, AL157359.1, AP000431.2, ENSG00000230198, ENSG00000271486, ENSG00000229336, AP001117.1, LINC01687, AP000959.1, LOC105372747, AP000477.1, AP000235.1, MIR155, ENSG00000227054, AP001442.1,
AP001596.1, MIR4759, AP001604.1, ENSG00000231236, AJ006995.1, ENSG00000232855, LINC00161, LTN1, USP16, AF129075.2, ENSG00000156273, CLDN17, LINC00307, ENSG00000250973, ENSG00000235312, ENSG00000218125, ENSG00000236612, KRTAP19-7, SNORA80A, LOC124905013, LINC00310, TTC3, PIGP, ENSG00000289538, ERG,
ENSG00000289404, LINC00114, ETS2, ENSG00000289445, B3GALT5, ENSG00000228318, ENSG00000227702, RIPK4, ENSG00000289513, ENSG00000289322, UMODL1, TFF3, TFF1, ENSG00000288593, ADARB1, SSR4P1, ESS2, SLC25A1, UFD1, CDC45, ENSG00000281548, TXNRD2, TRMT2A, RANBP1, AC007731.3,
LINC01637, AC244250.1, IGLL5, MIR5571, UPB1, ADORA2A-AS1, GUCD1, SRRD, ENSG00000223704, RN7SL757P, CHEK2, XBP1, ZNRF3, LIF, RNU6-564P, AC004832.4, DUSP18, AL096701.3, FBXO7, LINC01399, MB, MTCO2P20, MTCO1P20, MTCO3P20, MTATP6P20,
AL022313.2, TXN2, MAFF, MIURF, TNRC6B, ENSG00000261202, ENSG00000229999, PHF5A, ACO2, LOC101927344, SCUBE1-AS1, SKP1P4, ENSG00000182257, AL008636.1, SCO2, AC066595.1, CHL1-AS1, AC090044.1, AC087430.1, ENSG00000184423, RN7SKP144, CNTN4-AS2, CNTN4, CRBN, AC034195.1,
ENSG00000144455, GRM7, GRM7-AS2, SSUH2, SETD5, BRK1, ATP2B2-IT1, HRH1, LOC102723663, AC022001.3, TIMP4, TSEN2, MKRN2, AC034198.2, RPL32, ENSG00000228242, ENSG00000290044, FGD5-AS1, ENSG00000290932, CAPN7, COL6A4P1, HACL1, BTD, ANKRD28, RFTN1,
DAZL, ENSG00000226441, RBISP6, AC144521.1, ZNF385D-AS2, RNU6-922P, UBE2E1, RNA5SP125, ENSG00000238225, ENSG00000235493, CIAO2AP1, LINC01985, TGFBR2, KLHL25P1, CNN2P6, CLASP2, ENSG00000236165, RNU6-1301P, GOLGA4-AS1, VILL, OXSR1, MYRIP, RNU4-56P, ENSG00000223797, AC122683.1,
ENSG00000289169, AC099541.1, CTNNB1, LOC124906232, AC006059.4, KRABD1-AS1, KRABD1, ENSG00000273291, POMGNT2, ZDHHC3, CCR3, CCDC12, SCAP, MAP4, VPS26BP1, RHOA, TCTA, ENSG00000290318, ENSG00000273356, DUSP7, RFT1, TKT, HESX1, ARF4, ENSG00000272146
